Organism: Homo sapiens
Source: miEAA, NPInter mature

microRNAs (85):
- hsa-miR-148a-3p
- hsa-miR-670-3p
- hsa-miR-2054
- hsa-miR-519d-3p
- hsa-miR-577
- hsa-miR-320c
- hsa-miR-19b-2-5p
- hsa-miR-302a-3p
- hsa-miR-17-3p
- hsa-miR-448
- hsa-miR-491-3p
- hsa-miR-3168
- hsa-miR-520c-3p
- hsa-miR-548g-3p
- hsa-miR-29b-2-5p
- hsa-miR-381-3p
- hsa-miR-302d-3p
- hsa-miR-373-3p
- hsa-miR-2276-3p
- hsa-miR-21-3p
- hsa-miR-1269a
- hsa-miR-365b-3p
- hsa-miR-320d
- hsa-miR-485-3p
- hsa-miR-302c-3p
- hsa-miR-106a-3p
- hsa-miR-520a-3p
- hsa-miR-125a-3p
- hsa-miR-936
- hsa-miR-1911-3p
- hsa-miR-20a-3p
- hsa-miR-4319
- hsa-miR-29c-3p
- hsa-miR-320b
- hsa-miR-302e
- hsa-miR-27a-3p
- hsa-miR-520b-3p
- hsa-miR-515-3p
- hsa-miR-300
- hsa-miR-19b-1-5p
- hsa-miR-27b-3p
- hsa-miR-1305
- hsa-miR-132-3p
- hsa-miR-9-3p
- hsa-miR-519e-3p
- hsa-miR-519a-3p
- hsa-miR-365a-3p
- hsa-miR-634
- hsa-miR-93-3p
- hsa-miR-499a-3p
- hsa-miR-411-3p
- hsa-miR-449c-3p
- hsa-miR-33b-3p
- hsa-miR-372-3p
- hsa-miR-105-3p
- hsa-miR-3146
- hsa-miR-302b-3p
- hsa-miR-320a-3p
- hsa-miR-624-3p
- hsa-miR-1825
- hsa-miR-543
- hsa-miR-20b-3p
- hsa-miR-526b-3p
- hsa-miR-590-3p
- hsa-miR-29a-3p
- hsa-miR-34b-3p
- hsa-miR-599
- hsa-miR-520h
- hsa-miR-4290
- hsa-miR-106b-3p
- hsa-miR-4429
- hsa-miR-520e-3p
- hsa-miR-550a-5p
- hsa-miR-520g-3p
- hsa-miR-192-3p
- hsa-miR-432-3p
- hsa-miR-125b-1-3p
- hsa-miR-215-5p
- hsa-miR-425-3p
- hsa-miR-154-3p
- hsa-miR-589-3p
- hsa-miR-520d-3p
- hsa-miR-519b-3p
- hsa-miR-519c-3p
- hsa-miR-487a-3p

microRNA set: RIT1
